Organism: Canis lupus familiaris
Source: Gene Ontology annotations
Aspect: biological process
Evidence codes: IEA electronic annotation

Genes annotated directly (1):
- ABCD1 (ATP binding cassette subfamily D member 1): involved in, IEA

GO term: very long-chain fatty-acyl-CoA catabolic process
The chemical reactions and pathways resulting in the breakdown of very long-chain fatty-acyl-CoAs, any derivative of coenzyme A in which the sulfhydryl group is in a thioester linkage with a very long-chain fatty-acyl group. A very long-chain fatty acid has an aliphatic tail containing more than 22 carbons.
Identifier: GO:0036113
Synonyms: very long-chain fatty-acyl-CoA breakdown; very long-chain fatty-acyl-CoA catabolism; very long-chain fatty-acyl-CoA degradation
Parent terms: is a very long-chain fatty-acyl-CoA metabolic process; is a fatty-acyl-CoA catabolic process
